SHROOM4 (Homo sapiens): relations recorded in curated interaction databases

SHROOM4 interacts with RBX1 (BioGRID) [PMID 30349055]; RIGI (BioGRID) [PMID 32513696].